Gene set: Bacterial outer membrane vesicle
Species: Homo sapiens
Database: Enrichr library Jensen COMPARTMENTS
Set type: proteins located in a subcellular compartment
Resource: http://compartments.jensenlab.org/

Genes (12):
BAK1, BPI, CCL5, CD80, CD83, CD86, CXCL10, IFNG, IL17A, LAMP1, LPP, SPI1
